Organism: Mus musculus
Source: Enrichr library MGI Mammalian Phenotype 2017
Set type: genes associated with a phenotype

Genes (10):
- Cby1 (chibby family member 1, beta catenin antagonist)
- Col27a1 (collagen, type XXVII, alpha 1)
- Edn2 (endothelin 2)
- Fstl1 (follistatin-like 1)
- Fubp1 (far upstream element (FUSE) binding protein 1)
- Gak (cyclin G associated kinase)
- Pecam1 (platelet/endothelial cell adhesion molecule 1)
- Rarb (retinoic acid receptor, beta)
- Selenon (selenoprotein N)
- Snx5 (sorting nexin 5)

Gene set: MP:0010902 abnormal pulmonary alveolar sac morphology
